Organism: Homo sapiens
Source: Harmonizome dataset HMDB Metabolites of Enzymes
Set type: metabolite
Association: protein-metabolite associations by manual literature curation
Measurement: association by literature curation

Genes (34):
APOA4 LIPE APOE CETP CD36 CES1 APOC3 MGLL P4HB MTTP DGAT2 CEL PNPLA3 SLC27A1 LPL MOGAT3 LIPF MOGAT2 LIPG CPT1A APOA1 APOA5 APOB MOGAT1 PLB1
LIPC PNLIPRP2 PNLIP DGAT1 LIPA CPT1B PNPLA4 PNLIPRP1 CPT2

Gene list: TG(22:4(7Z,10Z,13Z,16Z)/18:4(6Z,9Z,12Z,15Z)/22:6(4Z,7Z,10Z,13Z,16Z,19Z))
Link: http://www.hmdb.ca/metabolites/HMDB54863
